Gene set: Putative Tsp (Thymic Seeding Progenitor) (id:534)
Species: Homo sapiens
Database: Enrichr library HuBMAP ASCT plus B augmented w RNAseq Coexpression
Set type: marker genes of a cell type
Resource: https://hubmapconsortium.github.io/ccf-asct-reporter/

Genes (112):
AIF1, ALOX5AP, AOAH, APBB1IP, ARHGAP25, ARHGAP30, ARHGAP9, BCL11A, BIN2, C11orf21, C1orf162, CCR2, CCR5, CCR7, CCR9, CD1C, CD2, CD244, CD300A, CD34, CD37, CD3E, CD44, CD48, CD52,
CD53, CD7, CD79B, CD86, CSF2RB, CTSS, CYTH4, CYTIP, DOK2, DPEP2, EVI2B, FCER1G, FGD2, FGL2, FGR, GAPT, GIMAP1, GIMAP4, GIMAP5, GIMAP6, GIMAP7, GIMAP8, GMFG, GPR65, HCK,
HCLS1, HCST, HOXA9, IGHM, IKZF1, IL10RA, IL16, IL2RG, IRF8, ITGAL, ITGAM, ITGAX, ITGB2, ITGB7, JAML, LAPTM5, LCP2, LILRA1, LILRB2, LSP1, LST1, LY86, MEF2A, MME, MNDA,
MPEG1, MS4A1, MYO1F, MYO1G, NCF1, NCF1B, NCF1C, NCF4, NCKAP1L, NKG7, PARVG, PIK3R5, PIK3R6, PLEK, PSTPIP1, PTPRC, RASAL3, RCSD1, RIPK3, RNASE6, S1PR4, SASH3, SELL, SELPLG, SLA,
SLAMF1, SNX20, SPI1, TAGAP, TIPE2, TNFRSF1B, TNFSF8, TRAF3IP3, TYROBP, VNN2, WAS, WDFY4
